Disease: Frontotemporal cerebral atrophy
Species: Homo sapiens
Database: DisGeNET, all sources
UMLS: C4021584
Class: Disease or Syndrome

Score 0.1 to 0.3 (14):
- ADD3 (adducin 3)
- GRN (granulin precursor)
- MAPT (microtubule associated protein tau)
- PRKAR1B (protein kinase cAMP-dependent type I regulatory subunit beta)
- PSEN1 (presenilin 1)
- VCP (valosin containing protein)
- PLA2G6 (phospholipase A2 group VI)
- SQSTM1 (sequestosome 1)
- COG4 (component of oligomeric golgi complex 4)
- CHMP2B (charged multivesicular body protein 2B)
- SPG21 (SPG21 abhydrolase domain containing, maspardin)
- TREM2 (triggering receptor expressed on myeloid cells 2)
- TMEM106B (transmembrane protein 106B)
- C9orf72 (C9orf72-SMCR8 complex subunit)
